Organism: Mus musculus
Source: Alliance of Genome Resources curated wild-type expression
Aspect: anatomical structure

Genes expressed here (7):
- Kndc1 (kinase non-catalytic C-lobe domain (KIND) containing 1): (TS28, RNA in situ) PMID:17984326; (TS28, immunohistochemistry) PMID:17984326
- Epha4 (Eph receptor A4): (TS27, immunohistochemistry) PMID:10495276
- Epha7 (Eph receptor A7): (TS27, immunohistochemistry) PMID:10495276
- Efnb3 (ephrin B3): (TS27, immunohistochemistry) PMID:10495276
- Zfp423 (zinc finger protein 423): (TS27, knock-in reporter) PMID:17524391; (TS28, knock-in reporter) PMID:17524391
- Efnb1 (ephrin B1): (TS27, immunohistochemistry) PMID:10495276
- Efnb2 (ephrin B2): (TS27, immunohistochemistry) PMID:10495276

Further genes annotated to more specific terms (1):
Acp2

Structure: cerebellum anterior lobe
Identifier: EMAPA:35215
Parent terms: is a cerebellum lobe
Child terms with annotated genes: cerebellum anterior vermis (1)
